Organism: Homo sapiens
Source: ChEA3 tissue library, ovary
Content: genes co-expressed with the factor in samples of this tissue

Co-expressed genes (300):
HNRNPA1P54, NOPCHAP1, CYB5R5, ADAMTSL3, RPAP2, TMEM45A, ZNF66, CCDC125, KPNA5, FRK, TBC1D8B, ASB3, ATXN3, AC000367.1, OPHN1, BLOC1S6, TOGARAM2, MIPOL1, MPV17L, ASTN2, AGO3, SPINK9, ZNF519, CYB5R4, HELB,
KCNB1, FAM241A, ZNF37BP, RP11-484L7.2, CLN5, KIAA1328, ADAM32, FAM228B, FSIP2, MORC4, EFCAB11, ODF2L, ASB4, SRD5A1, HOOK3, PCDHA4, EPB41L4A, SULT1B1, KCNJ6, AC073065.3, SFT2D2, CCDC169, CCDC90B, ZNF26, TMEM182,
MAB21L3, ORC4, ALG14, MTRFR, ZNF670-ZNF695, PEAK1, CYSLTR1, CCDC122, USP33, HLA-DQA1, NANOG, HTN1, SOD2, GNRHR2, STK33, TRMT9B, LRRC69, RP11-10O17.1, ZC3H11D, AP4S1, IQCF3, UTS2B, KCNE4, WDPCP, RP11-124L9.2,
KLRK1, L2HGDH, KLRD1, INTU, MPLKIP, NEGR1, ZNF506, REXO1L1P, SAG, DPPA4, KYNU, SLC35E3, NDUFV3, YIPF4, NME7, DCAF10, NEDD4, RP11-381O7.3, DNAAF4, AC073333.1, POU5F2, ZNF789, CYP3A5, ZNF546, CEP43,
ARHGAP15, ZNF766, MYLK3, PSG2, SHPRH, NOX5, ACOT11, ZC3H6, METTL2B, ZNF101, PPIP5K2, CDKL5, CFAP69, ZNF844, RILPL2, DMAC2L, ZNF471, TCTN1, ZSCAN30, KCNK6, SLC38A6, POLR1HASP, TCAF2, SCAI, ACADSB,
ZBTB25, ZNF445, RP11-286N22.8, SPTLC3, MDM4, SLC60A2P1, RP11-15G8.1, RP5-1198O20.5, WHAMMP3, MINAR2, EPC1, AL596220.1, FAM221A, RP11-814E24.1, CFAP251, C12orf76, FGF13, C4orf36, TMEM212, ATP10B, SSTR2, AC074141.3, ZNF548, IFT81, SLC28A2,
TRIM72, RP11-775J23.2, ZNF121, ADCY2, RP11-74M13.4, GDPGP1, GABRP, PUS7L, GSG1, PGBD4, NKAP, SPATA6L, ZNF493, ZNF814, ZBTB37, SKINT1L, ARHGAP28, ZNF268, TRAPPC3L, PARP15, TRIM22, ZNF273, RP11-307A17.2, LYRM7, CACNA1A,
TMEM192, RASEF, CA5A, ZBTB8A, ABCC9, KANSL1L, SCGB3A2, GABPB2, CCDC148, LSM8, APOL4, ELMOD3, ATM, SPMIP8, CHP2, ATF7IP2, GPATCH2, RP4-701O16.5, ZNF785, THAP6, PDE12, BBIP1, TUBE1, MROH7, ZNF562,
SLC7A14, LRRN4CL, NECTIN4-AS1, ZNF605, GPM6A, RP1-76C18.1, CFAP54, B4GALNT2, LRRC57, ZPR1, STAT2, ABHD18, PTBP2, OR2A13P, ZNF891, TOR1AIP2, AL023806.1, RBM28, RP11-346I3.2, ZNF426, TBCK, HNRNPA1P40, SMAD2, AC008565.1, HAUS3,
TXNDC15, MAGEB10, PLA2G4C, PHC3, PLEKHM3, LY9, SCRG1, IGHVII-30-43, LCLAT1, RNPC3, ALG11, ZNF829, CENPL, FAAP24, TMEM68, RP3-391O22.3, CYP4F8, ARMC10, PIPSL, TMEM106B, HNRNPA1P28, OR1AB1P, RP11-226E21.4, AL356289.1, NUPR1,
N4BP2L2, OLA1P3, ZNF585B, BNIP3P41, RP11-536C10.3, SERTAD4BP, ZYG11B, KIAA2012, FCRL5, VSIG1, ADAMTS4, ACTR3BP2, RICTOR, ATP9B, AC092933.4, FAR1P1, CHRM5, DOCK7, FAM20A, AC009299.4, RP11-310N16.1, KB-1980E6.2, ZNF788P, ZNF43, NPM1P40,
SRRM4, PLEKHA3, DNAL1, PCDHB1, RP11-749H20.3, RP11-2I17.1, LDHAL6CP, FTO, AL691477.1, CNR2, AC007347.1, AOPEP, GOT2P2, AC007326.1, RP11-308D16.2, CFLAR, PCMTD1, ZNF397, UGGT2, TAS2R31, ZNF254, SRARP, CCNDBP1, METTL8, GEMIN6

Transcription factor: TIGD1 (tigger transposable element derived 1)
